# idiopathic interstitial pneumonia

Organism: Xenopus laevis
Source: Alliance of Genome Resources disease annotations
Evidence codes: IEA electronic annotation

A pneumonia located in the lung parenchyma of unknown cause.

Associated genes (5):
- ctss.L (cathepsin S L homeolog): marker via orthology, IEA based on CTSS (Hsa)
- ctss.S (cathepsin S S homeolog): marker via orthology, IEA based on CTSS (Hsa)
- keap1.L (kelch like ECH associated protein 1 L homeolog): marker via orthology, IEA based on KEAP1 (Hsa)
- keap1.S (kelch like ECH associated protein 1 S homeolog): marker via orthology, IEA based on KEAP1 (Hsa)
- mtor.L (mechanistic target of rapamycin kinase L homeolog): implicated via orthology, IEA based on MTOR (Hsa)

Further genes annotated to more specific terms (2):
tnfrsf1a.S tnfrsf1a.L

Identifier: DOID:2797
Synonyms: diffuse idiopathic pulmonary fibrosis; idiopathic fibrosing alveolitis; idiopathic interstitial pneumonias
Parent terms: is a interstitial lung disease; is a pneumonia
Child terms with annotated genes: cryptogenic organizing pneumonia (2)
